# Shigellosis (part 2 of 2)

Organism: Homo sapiens
Source: miEAA, KEGG mature

microRNAs, continued:
hsa-miR-4720-3p, hsa-miR-4720-5p, hsa-miR-4721, hsa-miR-4722-3p, hsa-miR-4722-5p, hsa-miR-4723-3p, hsa-miR-4723-5p, hsa-miR-4724-5p, hsa-miR-4725-3p, hsa-miR-4725-5p, hsa-miR-4726-3p, hsa-miR-4726-5p, hsa-miR-4727-3p, hsa-miR-4728-3p, hsa-miR-4728-5p, hsa-miR-4729, hsa-miR-4731-3p, hsa-miR-4731-5p, hsa-miR-4732-5p, hsa-miR-4733-3p, hsa-miR-4733-5p, hsa-miR-4734, hsa-miR-4735-3p, hsa-miR-4735-5p, hsa-miR-4736,
hsa-miR-4738-3p, hsa-miR-4739, hsa-miR-4740-3p, hsa-miR-4740-5p, hsa-miR-4741, hsa-miR-4742-3p, hsa-miR-4742-5p, hsa-miR-4743-5p, hsa-miR-4745-3p, hsa-miR-4745-5p, hsa-miR-4746-5p, hsa-miR-4747-3p, hsa-miR-4747-5p, hsa-miR-4748, hsa-miR-4749-3p, hsa-miR-4749-5p, hsa-miR-4750-3p, hsa-miR-4753-3p, hsa-miR-4753-5p, hsa-miR-4755-3p, hsa-miR-4755-5p, hsa-miR-4756-3p, hsa-miR-4756-5p, hsa-miR-4757-3p, hsa-miR-4757-5p,
hsa-miR-4758-5p, hsa-miR-4760-5p, hsa-miR-4761-3p, hsa-miR-4761-5p, hsa-miR-4762-3p, hsa-miR-4762-5p, hsa-miR-4763-3p, hsa-miR-4764-3p, hsa-miR-4764-5p, hsa-miR-4765, hsa-miR-4766-5p, hsa-miR-4767, hsa-miR-4768-3p, hsa-miR-4768-5p, hsa-miR-4770, hsa-miR-4772-3p, hsa-miR-4773, hsa-miR-4774-3p, hsa-miR-4775, hsa-miR-4776-3p, hsa-miR-4776-5p, hsa-miR-4777-3p, hsa-miR-4777-5p, hsa-miR-4778-5p, hsa-miR-4779,
hsa-miR-4781-3p, hsa-miR-4782-3p, hsa-miR-4783-3p, hsa-miR-4783-5p, hsa-miR-4784, hsa-miR-4786-3p, hsa-miR-4786-5p, hsa-miR-4789-3p, hsa-miR-4789-5p, hsa-miR-4790-3p, hsa-miR-4793-3p, hsa-miR-4793-5p, hsa-miR-4794, hsa-miR-4795-3p, hsa-miR-4795-5p, hsa-miR-4796-3p, hsa-miR-4796-5p, hsa-miR-4797-5p, hsa-miR-4798-3p, hsa-miR-4799-3p, hsa-miR-4799-5p, hsa-miR-4801, hsa-miR-4802-3p, hsa-miR-4802-5p, hsa-miR-4803,
hsa-miR-4804-3p, hsa-miR-4804-5p, hsa-miR-483-3p, hsa-miR-483-5p, hsa-miR-484, hsa-miR-485-3p, hsa-miR-485-5p, hsa-miR-486-3p, hsa-miR-486-5p, hsa-miR-487a-3p, hsa-miR-487a-5p, hsa-miR-487b-5p, hsa-miR-488-3p, hsa-miR-488-5p, hsa-miR-489-3p, hsa-miR-490-3p, hsa-miR-490-5p, hsa-miR-491-5p, hsa-miR-493-3p, hsa-miR-493-5p, hsa-miR-494-3p, hsa-miR-495-3p, hsa-miR-495-5p, hsa-miR-496, hsa-miR-497-3p,
hsa-miR-497-5p, hsa-miR-498-5p, hsa-miR-4999-5p, hsa-miR-499a-3p, hsa-miR-499a-5p, hsa-miR-499b-3p, hsa-miR-499b-5p, hsa-miR-5000-3p, hsa-miR-5000-5p, hsa-miR-5001-3p, hsa-miR-5001-5p, hsa-miR-5002-3p, hsa-miR-5002-5p, hsa-miR-5003-3p, hsa-miR-5003-5p, hsa-miR-5004-3p, hsa-miR-5006-3p, hsa-miR-5006-5p, hsa-miR-5007-3p, hsa-miR-5007-5p, hsa-miR-5008-5p, hsa-miR-500a-3p, hsa-miR-500a-5p, hsa-miR-500b-3p, hsa-miR-500b-5p,
hsa-miR-501-3p, hsa-miR-501-5p, hsa-miR-5010-3p, hsa-miR-5010-5p, hsa-miR-5011-5p, hsa-miR-502-3p, hsa-miR-502-5p, hsa-miR-503-3p, hsa-miR-503-5p, hsa-miR-504-3p, hsa-miR-504-5p, hsa-miR-505-3p, hsa-miR-505-5p, hsa-miR-506-3p, hsa-miR-507, hsa-miR-508-3p, hsa-miR-508-5p, hsa-miR-5087, hsa-miR-5088-3p, hsa-miR-5088-5p, hsa-miR-5089-5p, hsa-miR-509-3-5p, hsa-miR-509-3p, hsa-miR-509-5p, hsa-miR-5090,
hsa-miR-5093, hsa-miR-510-3p, hsa-miR-510-5p, hsa-miR-511-3p, hsa-miR-511-5p, hsa-miR-512-3p, hsa-miR-512-5p, hsa-miR-513a-3p, hsa-miR-513a-5p, hsa-miR-513b-3p, hsa-miR-513b-5p, hsa-miR-513c-3p, hsa-miR-513c-5p, hsa-miR-514a-3p, hsa-miR-514b-3p, hsa-miR-514b-5p, hsa-miR-515-5p, hsa-miR-516a-3p, hsa-miR-516a-5p, hsa-miR-516b-3p, hsa-miR-516b-5p, hsa-miR-517-5p, hsa-miR-517a-3p, hsa-miR-5186, hsa-miR-5187-3p,
hsa-miR-5187-5p, hsa-miR-5188, hsa-miR-5189-3p, hsa-miR-5189-5p, hsa-miR-518a-5p, hsa-miR-518c-3p, hsa-miR-518c-5p, hsa-miR-518d-5p, hsa-miR-518e-5p, hsa-miR-518f-5p, hsa-miR-5190, hsa-miR-5191, hsa-miR-5192, hsa-miR-5193, hsa-miR-5194, hsa-miR-5195-3p, hsa-miR-5196-3p, hsa-miR-5196-5p, hsa-miR-5197-3p, hsa-miR-5197-5p, hsa-miR-519a-3p, hsa-miR-519a-5p, hsa-miR-519b-3p, hsa-miR-519b-5p, hsa-miR-519c-3p,
hsa-miR-519c-5p, hsa-miR-519d-3p, hsa-miR-519d-5p, hsa-miR-519e-5p, hsa-miR-520a-3p, hsa-miR-520a-5p, hsa-miR-520b-3p, hsa-miR-520c-3p, hsa-miR-520c-5p, hsa-miR-520d-3p, hsa-miR-520d-5p, hsa-miR-520e-3p, hsa-miR-520f-3p, hsa-miR-520g-3p, hsa-miR-520g-5p, hsa-miR-520h, hsa-miR-522-3p, hsa-miR-522-5p, hsa-miR-523-5p, hsa-miR-524-3p, hsa-miR-524-5p, hsa-miR-525-3p, hsa-miR-525-5p, hsa-miR-526a-5p, hsa-miR-526b-3p,
hsa-miR-526b-5p, hsa-miR-527, hsa-miR-532-3p, hsa-miR-532-5p, hsa-miR-539-3p, hsa-miR-539-5p, hsa-miR-541-3p, hsa-miR-541-5p, hsa-miR-542-3p, hsa-miR-542-5p, hsa-miR-543, hsa-miR-544a, hsa-miR-544b, hsa-miR-545-3p, hsa-miR-545-5p, hsa-miR-548a-3p, hsa-miR-548a-5p, hsa-miR-548aa, hsa-miR-548ab, hsa-miR-548ac, hsa-miR-548ad-5p, hsa-miR-548ae-3p, hsa-miR-548ae-5p, hsa-miR-548ag, hsa-miR-548ah-3p,
hsa-miR-548ah-5p, hsa-miR-548ai, hsa-miR-548aj-3p, hsa-miR-548aj-5p, hsa-miR-548ak, hsa-miR-548al, hsa-miR-548am-3p, hsa-miR-548am-5p, hsa-miR-548an, hsa-miR-548ao-3p, hsa-miR-548ao-5p, hsa-miR-548ap-3p, hsa-miR-548ap-5p, hsa-miR-548aq-3p, hsa-miR-548aq-5p, hsa-miR-548ar-3p, hsa-miR-548ar-5p, hsa-miR-548as-3p, hsa-miR-548as-5p, hsa-miR-548at-3p, hsa-miR-548at-5p, hsa-miR-548au-3p, hsa-miR-548au-5p, hsa-miR-548av-3p, hsa-miR-548av-5p,
hsa-miR-548aw, hsa-miR-548ax, hsa-miR-548ay-3p, hsa-miR-548ay-5p, hsa-miR-548az-3p, hsa-miR-548az-5p, hsa-miR-548b-5p, hsa-miR-548ba, hsa-miR-548bb-3p, hsa-miR-548bb-5p, hsa-miR-548c-3p, hsa-miR-548c-5p, hsa-miR-548d-3p, hsa-miR-548d-5p, hsa-miR-548e-3p, hsa-miR-548e-5p, hsa-miR-548f-3p, hsa-miR-548f-5p, hsa-miR-548g-3p, hsa-miR-548g-5p, hsa-miR-548h-3p, hsa-miR-548h-5p, hsa-miR-548i, hsa-miR-548j-3p, hsa-miR-548j-5p,
hsa-miR-548k, hsa-miR-548l, hsa-miR-548m, hsa-miR-548n, hsa-miR-548o-3p, hsa-miR-548o-5p, hsa-miR-548p, hsa-miR-548s, hsa-miR-548t-3p, hsa-miR-548t-5p, hsa-miR-548w, hsa-miR-548x-3p, hsa-miR-548x-5p, hsa-miR-548y, hsa-miR-548z, hsa-miR-550a-3-5p, hsa-miR-550a-3p, hsa-miR-550a-5p, hsa-miR-550b-2-5p, hsa-miR-551b-5p, hsa-miR-552-3p, hsa-miR-552-5p, hsa-miR-554, hsa-miR-556-3p, hsa-miR-556-5p,
hsa-miR-557, hsa-miR-5571-3p, hsa-miR-5571-5p, hsa-miR-5572, hsa-miR-5579-5p, hsa-miR-5580-3p, hsa-miR-5581-3p, hsa-miR-5581-5p, hsa-miR-5582-3p, hsa-miR-5582-5p, hsa-miR-5583-3p, hsa-miR-5584-5p, hsa-miR-5585-5p, hsa-miR-5586-3p, hsa-miR-5587-3p, hsa-miR-5587-5p, hsa-miR-5588-3p, hsa-miR-5588-5p, hsa-miR-5589-3p, hsa-miR-5589-5p, hsa-miR-559, hsa-miR-5590-3p, hsa-miR-5590-5p, hsa-miR-5591-3p, hsa-miR-5591-5p,
hsa-miR-561-3p, hsa-miR-561-5p, hsa-miR-562, hsa-miR-563, hsa-miR-564, hsa-miR-567, hsa-miR-5680, hsa-miR-5681a, hsa-miR-5681b, hsa-miR-5682, hsa-miR-5683, hsa-miR-5684, hsa-miR-5685, hsa-miR-5688, hsa-miR-5689, hsa-miR-569, hsa-miR-5690, hsa-miR-5691, hsa-miR-5692a, hsa-miR-5692b, hsa-miR-5692c, hsa-miR-5693, hsa-miR-5694, hsa-miR-5695, hsa-miR-5696,
hsa-miR-5697, hsa-miR-5698, hsa-miR-5699-5p, hsa-miR-570-3p, hsa-miR-570-5p, hsa-miR-5700, hsa-miR-5702, hsa-miR-5703, hsa-miR-5704, hsa-miR-571, hsa-miR-572, hsa-miR-573, hsa-miR-574-3p, hsa-miR-574-5p, hsa-miR-575, hsa-miR-576-5p, hsa-miR-577, hsa-miR-578, hsa-miR-5787, hsa-miR-579-3p, hsa-miR-580-3p, hsa-miR-580-5p, hsa-miR-582-3p, hsa-miR-582-5p, hsa-miR-583,
hsa-miR-584-3p, hsa-miR-584-5p, hsa-miR-585-3p, hsa-miR-585-5p, hsa-miR-586, hsa-miR-587, hsa-miR-588, hsa-miR-589-3p, hsa-miR-590-3p, hsa-miR-590-5p, hsa-miR-591, hsa-miR-592, hsa-miR-593-3p, hsa-miR-593-5p, hsa-miR-595, hsa-miR-597-3p, hsa-miR-597-5p, hsa-miR-599, hsa-miR-603, hsa-miR-604, hsa-miR-605-3p, hsa-miR-605-5p, hsa-miR-6069, hsa-miR-607, hsa-miR-6072,
hsa-miR-6073, hsa-miR-6074, hsa-miR-6075, hsa-miR-6076, hsa-miR-6077, hsa-miR-6079, hsa-miR-608, hsa-miR-6080, hsa-miR-6081, hsa-miR-6082, hsa-miR-6083, hsa-miR-6085, hsa-miR-6086, hsa-miR-6088, hsa-miR-6089, hsa-miR-6090, hsa-miR-610, hsa-miR-612, hsa-miR-6124, hsa-miR-6126, hsa-miR-6127, hsa-miR-6128, hsa-miR-6129, hsa-miR-613, hsa-miR-6130,
hsa-miR-6131, hsa-miR-6132, hsa-miR-6133, hsa-miR-6134, hsa-miR-615-3p, hsa-miR-616-5p, hsa-miR-6165, hsa-miR-618, hsa-miR-619-3p, hsa-miR-619-5p, hsa-miR-620, hsa-miR-621, hsa-miR-622, hsa-miR-623, hsa-miR-624-3p, hsa-miR-624-5p, hsa-miR-625-3p, hsa-miR-625-5p, hsa-miR-626, hsa-miR-627-3p, hsa-miR-628-5p, hsa-miR-629-3p, hsa-miR-629-5p, hsa-miR-630, hsa-miR-633,
hsa-miR-635, hsa-miR-636, hsa-miR-637, hsa-miR-638, hsa-miR-640, hsa-miR-641, hsa-miR-642a-5p, hsa-miR-642b-5p, hsa-miR-643, hsa-miR-644a, hsa-miR-645, hsa-miR-646, hsa-miR-648, hsa-miR-6499-3p, hsa-miR-650, hsa-miR-6500-3p, hsa-miR-6501-3p, hsa-miR-6501-5p, hsa-miR-6502-3p, hsa-miR-6503-3p, hsa-miR-6504-3p, hsa-miR-6504-5p, hsa-miR-6505-5p, hsa-miR-6506-5p, hsa-miR-6507-3p,
hsa-miR-6507-5p, hsa-miR-6508-3p, hsa-miR-6508-5p, hsa-miR-6509-3p, hsa-miR-6509-5p, hsa-miR-651-3p, hsa-miR-651-5p, hsa-miR-6510-3p, hsa-miR-6510-5p, hsa-miR-6511a-3p, hsa-miR-6511a-5p, hsa-miR-6511b-3p, hsa-miR-6511b-5p, hsa-miR-6512-3p, hsa-miR-6513-3p, hsa-miR-6513-5p, hsa-miR-6514-5p, hsa-miR-6515-3p, hsa-miR-6515-5p, hsa-miR-6516-5p, hsa-miR-652-3p, hsa-miR-653-3p, hsa-miR-653-5p, hsa-miR-654-3p, hsa-miR-654-5p,
hsa-miR-655-3p, hsa-miR-655-5p, hsa-miR-656-3p, hsa-miR-656-5p, hsa-miR-657, hsa-miR-658, hsa-miR-659-3p, hsa-miR-660-3p, hsa-miR-661, hsa-miR-663a, hsa-miR-663b, hsa-miR-664a-3p, hsa-miR-664a-5p, hsa-miR-664b-3p, hsa-miR-664b-5p, hsa-miR-665, hsa-miR-668-3p, hsa-miR-670-3p, hsa-miR-670-5p, hsa-miR-671-3p, hsa-miR-671-5p, hsa-miR-6715a-3p, hsa-miR-6715b-3p, hsa-miR-6715b-5p, hsa-miR-6716-5p,
hsa-miR-6717-5p, hsa-miR-6718-5p, hsa-miR-6720-5p, hsa-miR-6721-5p, hsa-miR-6722-3p, hsa-miR-6722-5p, hsa-miR-6726-3p, hsa-miR-6726-5p, hsa-miR-6727-3p, hsa-miR-6727-5p, hsa-miR-6728-3p, hsa-miR-6728-5p, hsa-miR-6729-3p, hsa-miR-6729-5p, hsa-miR-6730-5p, hsa-miR-6731-5p, hsa-miR-6732-3p, hsa-miR-6732-5p, hsa-miR-6733-3p, hsa-miR-6733-5p, hsa-miR-6734-3p, hsa-miR-6734-5p, hsa-miR-6735-5p, hsa-miR-6736-3p, hsa-miR-6736-5p,
hsa-miR-6737-5p, hsa-miR-6738-3p, hsa-miR-6738-5p, hsa-miR-6739-3p, hsa-miR-6739-5p, hsa-miR-6740-3p, hsa-miR-6740-5p, hsa-miR-6741-3p, hsa-miR-6742-3p, hsa-miR-6742-5p, hsa-miR-6743-5p, hsa-miR-6744-3p, hsa-miR-6744-5p, hsa-miR-6745, hsa-miR-6746-5p, hsa-miR-6747-3p, hsa-miR-6747-5p, hsa-miR-6748-5p, hsa-miR-6749-3p, hsa-miR-6750-5p, hsa-miR-6751-3p, hsa-miR-6751-5p, hsa-miR-6752-3p, hsa-miR-6752-5p, hsa-miR-6753-5p,
hsa-miR-6754-3p, hsa-miR-6754-5p, hsa-miR-6755-5p, hsa-miR-6756-3p, hsa-miR-6756-5p, hsa-miR-6757-3p, hsa-miR-6757-5p, hsa-miR-6758-3p, hsa-miR-6758-5p, hsa-miR-6759-3p, hsa-miR-6759-5p, hsa-miR-676-5p, hsa-miR-6760-3p, hsa-miR-6760-5p, hsa-miR-6761-5p, hsa-miR-6762-5p, hsa-miR-6763-5p, hsa-miR-6764-3p, hsa-miR-6764-5p, hsa-miR-6765-3p, hsa-miR-6765-5p, hsa-miR-6766-3p, hsa-miR-6766-5p, hsa-miR-6768-3p, hsa-miR-6768-5p,
hsa-miR-6769a-3p, hsa-miR-6769a-5p, hsa-miR-6769b-3p, hsa-miR-6769b-5p, hsa-miR-6770-3p, hsa-miR-6770-5p, hsa-miR-6771-3p, hsa-miR-6771-5p, hsa-miR-6772-3p, hsa-miR-6772-5p, hsa-miR-6773-3p, hsa-miR-6774-5p, hsa-miR-6775-3p, hsa-miR-6775-5p, hsa-miR-6776-3p, hsa-miR-6777-3p, hsa-miR-6777-5p, hsa-miR-6778-3p, hsa-miR-6778-5p, hsa-miR-6779-3p, hsa-miR-6779-5p, hsa-miR-6780a-3p, hsa-miR-6780a-5p, hsa-miR-6780b-5p, hsa-miR-6781-3p,
hsa-miR-6781-5p, hsa-miR-6782-3p, hsa-miR-6782-5p, hsa-miR-6783-3p, hsa-miR-6783-5p, hsa-miR-6784-3p, hsa-miR-6785-5p, hsa-miR-6786-3p, hsa-miR-6787-3p, hsa-miR-6787-5p, hsa-miR-6788-5p, hsa-miR-6789-3p, hsa-miR-6790-3p, hsa-miR-6790-5p, hsa-miR-6791-3p, hsa-miR-6791-5p, hsa-miR-6792-3p, hsa-miR-6792-5p, hsa-miR-6793-3p, hsa-miR-6793-5p, hsa-miR-6795-3p, hsa-miR-6795-5p, hsa-miR-6796-5p, hsa-miR-6797-3p, hsa-miR-6797-5p,
hsa-miR-6798-5p, hsa-miR-6799-3p, hsa-miR-6799-5p, hsa-miR-6800-3p, hsa-miR-6801-3p, hsa-miR-6801-5p, hsa-miR-6802-3p, hsa-miR-6803-5p, hsa-miR-6804-5p, hsa-miR-6805-3p, hsa-miR-6806-3p, hsa-miR-6807-3p, hsa-miR-6807-5p, hsa-miR-6808-3p, hsa-miR-6808-5p, hsa-miR-6809-3p, hsa-miR-6809-5p, hsa-miR-6810-3p, hsa-miR-6810-5p, hsa-miR-6811-5p, hsa-miR-6812-3p, hsa-miR-6812-5p, hsa-miR-6813-5p, hsa-miR-6814-5p, hsa-miR-6816-3p,
hsa-miR-6817-3p, hsa-miR-6818-3p, hsa-miR-6818-5p, hsa-miR-6819-3p, hsa-miR-6819-5p, hsa-miR-6820-3p, hsa-miR-6821-3p, hsa-miR-6821-5p, hsa-miR-6822-3p, hsa-miR-6822-5p, hsa-miR-6823-3p, hsa-miR-6823-5p, hsa-miR-6824-3p, hsa-miR-6824-5p, hsa-miR-6825-5p, hsa-miR-6826-3p, hsa-miR-6826-5p, hsa-miR-6827-3p, hsa-miR-6827-5p, hsa-miR-6828-5p, hsa-miR-6829-3p, hsa-miR-6829-5p, hsa-miR-6830-3p, hsa-miR-6830-5p, hsa-miR-6831-3p,
hsa-miR-6831-5p, hsa-miR-6832-3p, hsa-miR-6832-5p, hsa-miR-6833-3p, hsa-miR-6833-5p, hsa-miR-6834-5p, hsa-miR-6835-3p, hsa-miR-6835-5p, hsa-miR-6836-3p, hsa-miR-6836-5p, hsa-miR-6837-3p, hsa-miR-6837-5p, hsa-miR-6838-3p, hsa-miR-6838-5p, hsa-miR-6839-3p, hsa-miR-6840-3p, hsa-miR-6841-3p, hsa-miR-6841-5p, hsa-miR-6842-3p, hsa-miR-6842-5p, hsa-miR-6843-3p, hsa-miR-6845-3p, hsa-miR-6845-5p, hsa-miR-6846-3p, hsa-miR-6846-5p,
hsa-miR-6847-3p, hsa-miR-6847-5p, hsa-miR-6848-3p, hsa-miR-6848-5p, hsa-miR-6849-3p, hsa-miR-6849-5p, hsa-miR-6851-3p, hsa-miR-6851-5p, hsa-miR-6852-3p, hsa-miR-6852-5p, hsa-miR-6853-5p, hsa-miR-6854-5p, hsa-miR-6855-3p, hsa-miR-6855-5p, hsa-miR-6856-3p, hsa-miR-6856-5p, hsa-miR-6857-3p, hsa-miR-6857-5p, hsa-miR-6858-3p, hsa-miR-6858-5p, hsa-miR-6859-3p, hsa-miR-6859-5p, hsa-miR-6860, hsa-miR-6861-5p, hsa-miR-6862-3p,
hsa-miR-6862-5p, hsa-miR-6864-3p, hsa-miR-6864-5p, hsa-miR-6865-3p, hsa-miR-6866-3p, hsa-miR-6866-5p, hsa-miR-6867-3p, hsa-miR-6867-5p, hsa-miR-6868-3p, hsa-miR-6868-5p, hsa-miR-6869-5p, hsa-miR-6870-3p, hsa-miR-6870-5p, hsa-miR-6871-3p, hsa-miR-6871-5p, hsa-miR-6872-3p, hsa-miR-6873-3p, hsa-miR-6873-5p, hsa-miR-6875-3p, hsa-miR-6875-5p, hsa-miR-6876-3p, hsa-miR-6876-5p, hsa-miR-6877-3p, hsa-miR-6877-5p, hsa-miR-6878-3p,
hsa-miR-6878-5p, hsa-miR-6879-3p, hsa-miR-6879-5p, hsa-miR-6880-5p, hsa-miR-6881-3p, hsa-miR-6881-5p, hsa-miR-6882-3p, hsa-miR-6882-5p, hsa-miR-6883-3p, hsa-miR-6883-5p, hsa-miR-6884-3p, hsa-miR-6884-5p, hsa-miR-6885-3p, hsa-miR-6886-3p, hsa-miR-6887-3p, hsa-miR-6887-5p, hsa-miR-6888-5p, hsa-miR-6889-3p, hsa-miR-6890-3p, hsa-miR-6890-5p, hsa-miR-6891-3p, hsa-miR-6891-5p, hsa-miR-6892-3p, hsa-miR-6892-5p, hsa-miR-6893-3p,
hsa-miR-6893-5p, hsa-miR-6894-5p, hsa-miR-6895-3p, hsa-miR-7-1-3p, hsa-miR-7-2-3p, hsa-miR-7-5p, hsa-miR-708-3p, hsa-miR-708-5p, hsa-miR-7106-3p, hsa-miR-7106-5p, hsa-miR-7107-5p, hsa-miR-7109-5p, hsa-miR-711, hsa-miR-7110-3p, hsa-miR-7110-5p, hsa-miR-7111-3p, hsa-miR-7111-5p, hsa-miR-7112-3p, hsa-miR-7112-5p, hsa-miR-7113-3p, hsa-miR-7114-3p, hsa-miR-7114-5p, hsa-miR-7150, hsa-miR-7151-3p, hsa-miR-7152-3p,
hsa-miR-7152-5p, hsa-miR-7153-5p, hsa-miR-7154-3p, hsa-miR-7154-5p, hsa-miR-7155-3p, hsa-miR-7156-3p, hsa-miR-7156-5p, hsa-miR-7157-5p, hsa-miR-7158-3p, hsa-miR-7158-5p, hsa-miR-7159-3p, hsa-miR-7159-5p, hsa-miR-7160-3p, hsa-miR-7160-5p, hsa-miR-7161-3p, hsa-miR-7162-3p, hsa-miR-7162-5p, hsa-miR-744-3p, hsa-miR-744-5p, hsa-miR-7515, hsa-miR-758-3p, hsa-miR-758-5p, hsa-miR-760, hsa-miR-761, hsa-miR-762,
hsa-miR-764, hsa-miR-765, hsa-miR-766-3p, hsa-miR-766-5p, hsa-miR-767-5p, hsa-miR-769-3p, hsa-miR-769-5p, hsa-miR-7703, hsa-miR-7705, hsa-miR-7843-3p, hsa-miR-7843-5p, hsa-miR-7845-5p, hsa-miR-7847-3p, hsa-miR-7849-3p, hsa-miR-7850-5p, hsa-miR-7851-3p, hsa-miR-7852-3p, hsa-miR-7853-5p, hsa-miR-7854-3p, hsa-miR-7856-5p, hsa-miR-7973, hsa-miR-7974, hsa-miR-7976, hsa-miR-7977, hsa-miR-7978,
hsa-miR-802, hsa-miR-8052, hsa-miR-8053, hsa-miR-8054, hsa-miR-8055, hsa-miR-8056, hsa-miR-8057, hsa-miR-8059, hsa-miR-8060, hsa-miR-8061, hsa-miR-8062, hsa-miR-8063, hsa-miR-8064, hsa-miR-8065, hsa-miR-8066, hsa-miR-8067, hsa-miR-8068, hsa-miR-8069, hsa-miR-8070, hsa-miR-8071, hsa-miR-8073, hsa-miR-8075, hsa-miR-8076, hsa-miR-8077, hsa-miR-8080,
hsa-miR-8082, hsa-miR-8084, hsa-miR-8085, hsa-miR-8087, hsa-miR-8485, hsa-miR-873-3p, hsa-miR-873-5p, hsa-miR-874-5p, hsa-miR-875-3p, hsa-miR-875-5p, hsa-miR-876-3p, hsa-miR-876-5p, hsa-miR-877-3p, hsa-miR-877-5p, hsa-miR-885-3p, hsa-miR-885-5p, hsa-miR-887-3p, hsa-miR-887-5p, hsa-miR-888-5p, hsa-miR-889-5p, hsa-miR-890, hsa-miR-891a-3p, hsa-miR-891a-5p, hsa-miR-891b, hsa-miR-892a,
hsa-miR-892b, hsa-miR-892c-3p, hsa-miR-892c-5p, hsa-miR-9-3p, hsa-miR-9-5p, hsa-miR-920, hsa-miR-921, hsa-miR-922, hsa-miR-924, hsa-miR-92a-1-5p, hsa-miR-92a-2-5p, hsa-miR-92a-3p, hsa-miR-92b-3p, hsa-miR-92b-5p, hsa-miR-93-3p, hsa-miR-93-5p, hsa-miR-933, hsa-miR-935, hsa-miR-936, hsa-miR-937-5p, hsa-miR-938, hsa-miR-939-3p, hsa-miR-939-5p, hsa-miR-940, hsa-miR-941,
hsa-miR-942-3p, hsa-miR-942-5p, hsa-miR-944, hsa-miR-95-5p, hsa-miR-9500, hsa-miR-96-3p, hsa-miR-96-5p, hsa-miR-98-3p, hsa-miR-98-5p, hsa-miR-99a-5p, hsa-miR-99b-3p, hsa-miR-99b-5p
